# coronary disease; coronary heart disease; diabetic angiopathies; myocardial infarction

Organism: Homo sapiens
Source: Harmonizome dataset GAD Gene-Disease Associations
Set type: disease
Association: gene-disease associations curated from genetic association studies
Measurement: genetic association by data aggregation from genome-wide association and other genetic association studies

disease cluster belonging to disease group cardiovascular (Genetic Association Database)

Genes (7):
MMP9 MMP3 MMP1 MMP2 TIMP1 TIMP3 TIMP2
